Scenedesmus fuscus: curated Gene Ontology annotations
Source: UniProt-GOA
Evidence codes: ISS sequence or structural similarity

phosphoglycerate kinase activity (molecular function, GO:0004618)
- P36232 (Phosphoglycerate kinase, chloroplastic): enables, ISS
